Organism: Mus musculus
Source: Gene Ontology annotations
Aspect: cellular component
Evidence codes: IBA biological aspect of ancestor; IEA electronic annotation; ISO sequence orthology

Genes annotated directly (2):
- Slx1b (structure-specific endonuclease subunit SLX1B): part of, IEA; IBA; ISO
- Slx4 (SLX4 structure-specific endonuclease subunit): part of, IEA; IBA; ISO

GO term: Slx1-Slx4 complex
A heterodimeric protein complex that possesses an endonuclease activity that specifically cleaves certain types of branched DNA structures; because such structures often form during the replication ribosomal DNA (rDNA) repeats, the complex plays a role in the maintenance of rDNA. The subunits are known as Slx1 and Slx 4 in budding and fission yeasts, and are conserved in eukaryotes.
Identifier: GO:0033557
Parent terms: is a nuclear protein-containing complex; part of nuclear chromosome
